GO term: peroxisomal membrane
Species: Schizosaccharomyces pombe
Database: Gene Ontology annotations
Description: The lipid bilayer surrounding a peroxisome.
Identifier: GO:0005778
Synonyms: peroxisome membrane
Parent terms: is a microbody membrane; part of peroxisome
Aspect: cellular component
Evidence codes: EXP inferred from experiment; IBA biological aspect of ancestor; IEA electronic annotation; ISO sequence orthology; ISS sequence or structural similarity

Genes annotated directly (16):
- fis1 (protein Fis1): is active in, IBA
- hmg1 (3-hydroxy-3-methylglutaryl-CoA reductase Hmg1): is active in, IBA
- inp2 (myosin-binding vezatin family protein Inp2): located in, IEA
- mug65 (spore wall assembly protein): located in, IEA
- pas4 (peroxin pas4): is active in, IBA | located in, IEA; ISS
- pcs60 (acetyl-CoA ligase): is active in, ISO | located in, ISS; IEA
- pex1 (AAA family ATPase Pex1): is active in, IBA | located in, ISS; IEA
- pex12 (ubiquitin-protein ligase E3): is active in, IBA | located in, IEA; ISS
- pex13 (peroxin 13): is active in, IBA | located in, ISS; IEA
- pex14 (protein Pex14): is active in, IBA | located in, EXP PMID:16823372; IEA
- pex5 (peroxisomal targeting signal receptor Pex5): is active in, IBA
- pex6 (peroxin-6): is active in, IBA | located in, ISS; IEA
- SPOM_SPAC57A7.15C (uncharacterized protein): is active in, ISO | located in, IEA
- SPOM_SPCC16C4.04 (uncharacterized protein): is active in, ISO
- SPOM_SPCC737.05 (peroxin Pex28/29): is active in, ISO
- ubc16 (ubiquitin conjugating enzyme Ubc16): located in, IEA

Genes annotated directly: is active in, IBA | located in, IEA (5):
pex11, pex16, pex19, pex3, pex32
